SCCMec/ACME iModulon
Staphylococcus aureus USA300, iModulonDB, dataset staph_precise165

Regulator: Genomic Island 1
Function: Other
Category: regulatory
Overlap with the known regulon: precision 35%, recall 92%
Method: independent component analysis of an RNA expression compendium
Expression variance explained: 0.31%

Member genes:
- orf028 (USA300HOU_RS00135): hypothetical protein
- tnp2 (USA300HOU_RS00140): IS6 family transposase IS431mec [Replication, recombination and repair]
- pg13 (USA300HOU_RS14915): thiolase-like protein [Lipid transport and metabolism]
- ugpQ (USA300HOU_RS00150): glycerophosphoryl diester phosphodiesterase [Energy production and conversion]
- pg15 (USA300HOU_RS00155): hypothetical protein [Lipid transport and metabolism]
- pbpC (USA300HOU_RS00160): PBP2a family beta-lactam-resistant peptidoglycan transpeptidase MecA [Cell wall/membrane/envelope biogenesis]
- blaR (USA300HOU_RS00165): beta-lactam sensor/signal transducer MecR1 [Defense mechanisms]
- hsdR (USA300HOU_RS00170): type I restriction endonuclease [Defense mechanisms]
- USA300HOU_RS00175: IS5/IS1182 family transposase
- ccU (USA300HOU_RS00180): hypothetical protein [Function unknown]
- orf010 (USA300HOU_RS00185): hypothetical protein [Function unknown]
- USA300HOU_RS00190: hypothetical protein
- ccrB (USA300HOU_RS00195): recombinase RecB [Replication, recombination and repair]
- ccrA (USA300HOU_RS00200): recombinase RecA [Replication, recombination and repair]
- ccH (USA300HOU_RS00205): hypothetical protein [Replication, recombination and repair]
- USA300HOU_RS00210: hypothetical protein
- USA300HOU_RS00215: hypothetical protein
- USA300HOU_RS00220: ATPase AAA [Transcription]
- USA300HOU_RS00230: MBL fold metallo-hydrolase
- mll7993 (USA300HOU_RS00235): HNH endonuclease [Defense mechanisms]
- USA300HOU_RS00240: hypothetical protein
- USA300HOU_RS14925: hypothetical protein
- USA300HOU_RS00245: HNH endonuclease [Defense mechanisms]
- USA300HOU_RS00250: hypothetical protein
- USA300HOU_RS00255: hypothetical protein
- USA300HOU_RS00260: hypothetical protein
- USA300HOU_RS00265: hypothetical protein
- USA300HOU_RS00270: spermidine N1-acetyltransferase [Amino acid transport and metabolism]
- adhC (USA300HOU_RS00275): alcohol dehydrogenase [Energy production and conversion]
- ccU (USA300HOU_RS00285): hypothetical protein [Function unknown]
- orf010 (USA300HOU_RS00290): hypothetical protein [Function unknown]
- USA300HOU_RS14935: D-alanyl-D-alanine carboxypeptidase
- USA300HOU_RS00300: IS3 family transposase
- USA300HOU_RS00305: carbamate kinase [Amino acid transport and metabolism]
- arcb1 (USA300HOU_RS00310): ornithine carbamoyltransferase 1, catabolic [Amino acid transport and metabolism]
- USA300HOU_RS00315: Crp/Fnr family transcriptional regulator [Transcription]
- arcD (USA300HOU_RS00320): arginine-ornithine antiporter [Amino acid transport and metabolism]
- arcA (USA300HOU_RS00325): arginine deiminase [Amino acid transport and metabolism]
- USA300HOU_RS00330: ArgR family transcriptional regulator [Transcription]
- USA300HOU_RS00335: universal stress protein [Signal transduction mechanisms]
- cadA (USA300HOU_RS14940): hypothetical protein [Inorganic ion transport and metabolism]
- USA300HOU_RS14945: IS6 family transposase
- ytpA (USA300HOU_RS00350): lysophospholipase [Lipid transport and metabolism]
- USA300HOU_RS00355: IS110 family transposase [Replication, recombination and repair]
- USA300HOU_RS00360: methyltransferase [Function unknown]
- nikA (USA300HOU_RS00365): nickel ABC transporter substrate-binding protein [Amino acid transport and metabolism]
- USA300HOU_RS00370: peptide ABC transporter permease [Inorganic ion transport and metabolism]
- USA300HOU_RS00375: membrane protein [Inorganic ion transport and metabolism]
- USA300HOU_RS00380: ABC transporter ATP-binding protein
- USA300HOU_RS00385: NAD+ synthetase [Function unknown]
- copB (USA300HOU_RS00390): copper-translocating P-type ATPase [Inorganic ion transport and metabolism]
- ydhK (USA300HOU_RS00395): hypothetical protein [Function unknown]
- tfoX (USA300HOU_RS00465): transcriptional regulator [Transcription]
- USA300HOU_RS01715: hypothetical protein
- USA300HOU_RS11350: hypothetical protein
- USA300HOU_RS12430: transcriptional regulator
- iraC (USA300HOU_RS12435): AraC family transcriptional regulator [Transcription]
- USA300HOU_RS13720: hypothetical protein
- blaZ (USA300HOU_RS14765): penicillin-hydrolyzing class A beta-lactamase BlaZ [Defense mechanisms]
- USA300HOU_RS14790: IS6-like element IS257 family transposase [Replication, recombination and repair]
- USA300HOU_RS14820: IS6 family transposase [Replication, recombination and repair]
- USA300HOU_RS14855: IS6 family transposase [Replication, recombination and repair]
